Organism: Mus musculus
Source: Gene Ontology annotations
Aspect: biological process
Evidence codes: IDA direct assay; IMP mutant phenotype; ISO sequence orthology; ISS sequence or structural similarity

Genes annotated directly (11):
- Cln3 (CLN3 lysosomal/endosomal transmembrane protein, battenin): acts upstream of or within, IMP (negatively regulates catalytic activity; has input Acp2) PMID:17868323
- Tmbim1 (transmembrane BAX inhibitor motif containing 1): involved in, IMP (has input Mmp9; has input Mmp2) PMID:16636500
- Ppp1r12a (protein phosphatase 1, regulatory subunit 12A): involved in, ISS; ISO
- Ccar2 (cell cycle activator and apoptosis regulator 2): involved in, IMP PMID:21030595; ISO
- Timp1 (tissue inhibitor of metalloproteinase 1): involved in, ISS; ISO
- Cand1 (cullin associated and neddylation disassociated 1): involved in, ISS; ISO
- Nqo1 (NAD(P)H dehydrogenase, quinone 1): acts upstream of or within, IDA (has input Nqo2) PMID:10903442
- Bscl2 (BSCL2 lipid droplet biogenesis associated, seipin): involved in, IMP (part of lipid droplet organization; part of regulation of phosphatidic acid biosynthetic process; has input Gpat4) PMID:27806294; IMP (part of lipid droplet organization; part of regulation of phosphatidic acid biosynthetic process; has input Gpat3) PMID:27806294
- Notch1 (notch 1): involved in, IDA PMID:17573339
- Il7 (interleukin 7): acts upstream of or within, IDA PMID:8950980
- Pkia (protein kinase inhibitor, alpha): acts upstream of or within, IDA PMID:7836431

Genes annotated directly: involved in, ISO (6):
Nosip Renbp Apba3 Parp9 Nes Cast

Further genes annotated to more specific terms (240):
A2m, Abl1, Acp4, Adar, Adarb1, Adcyap1, Adgrv1, Adipoq, Adora2a, Agt, Aida, Ajuba, Akap5, Akap6, Akap9, Akt1s1, Amot, Angptl4, Angptl8, Apc, Apoa1, Apoa2, Arfgef1, Arg2, Arl2,
Arpp19, Arrb1, Arrb2, Atp5if1, Bag4, Banf1, Bbs4, Casp3, Cav1, Cav3, Cd300a, Cdk5rap1, Cdk5rap2, Cdk5rap3, Cdkn1a, Cdkn1b, Cdkn2a, Cdkn2c, Ceacam1, Cep43, Cep85, Chmp6, Chp1, Cnr1, Cnr2,
Coro1c, Cox11, Crb2, Csk, Dab2ip, Dapk1, Daxx, Dbndd2, Ddr2, Deptor, Dnaja1, Dnajc3, Drd1, Drd5, Dtnbp1, Dtx3l, Dusp10, Dusp7, Ecm1, Egln1, Eif4a2, Epm2a, Eppin, Errfi1, Fabp4,
Fbxo5, Fbxo7, Fem1a, Fetub, Gabbr1, Gadd45a, Gadd45b, Gadd45g, Gapdh, Garem1, Gckr, Ggnbp2, Gla, Gprc5a, Gpsm1, Grn, Gsk3b, Gskip, Gstp1, Gstp2, Gzma, Hipk3, Hmgcr, Hnf4a, Hnrnpu,
Hpca, Hrh3, Il6, Ilk, Inca1, Inppl1, Itgb1bp1, Kat2b, Lats1, Lats2, Lepr, Lrch1, Lrrk2, Lyn, Mad2l1, Mad2l2, Mapk7, Mapk8ip1, Mast3, Men1, Mfsd8, Midn, Mkks, Mllt1, Mmp2,
Mstn, Mt3, Nf1, Nf2, Nolc1, Nos1, Nos3, Nostrin, Npm1, Nppa, Npr3, Nprl2, Nup62, Obox4, Oxa1l, Palm, Paqr3, Pcp4, Pdcd4, Pecam1, Pkib, Pkig, Pkn1, Plec, Plin5,
Plxnb3, Por, Ppia, Ppm1e, Prdx3, Prdx5, Prkar1a, Prkca, Prkcz, Prkn, Prkrip1, Prpsap1, Psen1, Pten, Ptk6, Ptpn1, Ptpn22, Ptpn5, Ptpn6, Ptprc, Ptprj, Ptprn2, Pycard, Rap1gds1, Rb1,
Rcc2, Rd3, Rgn, Rgs14, Rrp1b, Rtraf, Serpina1a, Serpina1b, Serpina1d, Serpina1e, Serpinb13, Serpinb1a, Serpinb1b, Serpinb1c, Serpinb8, Serpine1, Serpine2, Sfrp1, Sfrp2, Sfrp5, Sh3bp4, Sh3bp5, Shb, Slc27a4, Slc4a1,
Smyd3, Socs4, Socs5, Spink1, Spink2, Spink5, Spink6, Spock3, Spry1, Spry2, Spry4, Srcin1, Stfa1, Stfa2, Stk38, Taf7, Tfap4, Thy1, Tigar, Timp2, Tmed2, Tmem132c, Tmem225, Trib3, Trp73,
Tsc1, Tsc2, Tsg101, Ttc8, Ubash3b, Uri1, Usp17le, Usp44, Vps25, Wee2, Wnk1, Wnk4, Zfp36, Zfyve28, Zgpat

GO term: negative regulation of catalytic activity
Any process that stops or reduces the activity of an enzyme.
Identifier: GO:0043086
Synonyms: down regulation of enzyme activity; down-regulation of enzyme activity; down-regulation of metalloenzyme activity; downregulation of enzyme activity; negative regulation of enzyme activity
Parent terms: is a negative regulation of molecular function; is a regulation of catalytic activity
Child terms with annotated genes: negative regulation of adenylate cyclase activity (8); negative regulation of protein ADP-ribosylation (1); negative regulation of guanylate cyclase activity (2); negative regulation of kinase activity (142); negative regulation of hydrolase activity (77); negative regulation of oxidoreductase activity (14); negative regulation of ubiquitin-protein transferase activity (6); negative regulation of RNA-dependent RNA polymerase activity (1); negative regulation of polynucleotide adenylyltransferase activity (1)
